Set: Exostoses
Species: Homo sapiens
Database: Enrichr library DisGeNET
Set type: genes associated with a disease
Resource: https://www.disgenet.org

Genes (28):
- ACAN (aggrecan)
- ALX4 (ALX homeobox 4)
- ATL1 (atlastin GTPase 1)
- ATP7A (ATPase copper transporting alpha)
- CD59 (CD59 molecule (CD59 blood group))
- CHSY1 (chondroitin sulfate synthase 1)
- COL12A1 (collagen type XII alpha 1 chain)
- COL2A1 (collagen type II alpha 1 chain)
- COL4A5 (collagen type IV alpha 5 chain)
- DCN (decorin)
- EIF3K (eukaryotic translation initiation factor 3 subunit K)
- EXT1 (exostosin glycosyltransferase 1)
- EXT2 (exostosin glycosyltransferase 2)
- EXTL3 (exostosin like glycosyltransferase 3)
- HPSE (heparanase)
- IDH1 (isocitrate dehydrogenase (NADP(+)) 1)
- IDH2 (isocitrate dehydrogenase (NADP(+)) 2)
- LMX1B (LIM homeobox transcription factor 1 beta)
- LRP5 (LDL receptor related protein 5)
- PHF21A (PHD finger protein 21A)
- PTEN (phosphatase and tensin homolog)
- PTPN11 (protein tyrosine phosphatase non-receptor type 11)
- RAD21 (RAD21 cohesin complex component)
- S100A4 (S100 calcium binding protein A4)
- SHOX (SHOX homeobox)
- TCF7L2 (transcription factor 7 like 2)
- TRPS1 (transcriptional repressor GATA binding 1)
- TSC1 (TSC complex subunit 1)
